Gene set: 19695104-AF1-5
Species: Homo sapiens
Database: Harmonizome dataset GeneSigDB Published Gene Signatures
Study: PMID:19695104
Link: http://genesigdb.org/genesigdb/signaturedetail.jsp?signatureId=19695104-AF1-5
Set type: PubMedID
Association: gene-PubMedID associations by PubMedID of publication reporting gene signature
Measurement: association by data aggregation

Genes (21):
- WEE1 (WEE1 G2 checkpoint kinase)
- MDM2 (MDM2 proto-oncogene)
- CDC34 (cell division cycle 34, ubiquitin conjugating enzyme)
- RPS6KA1 (ribosomal protein S6 kinase A1)
- CCNB1 (cyclin B1)
- EP300 (EP300 lysine acetyltransferase)
- TP53 (tumor protein p53)
- RASGRF1 (Ras protein specific guanine nucleotide releasing factor 1)
- YWHAQ (tyrosine 3-monooxygenase/tryptophan 5-monooxygenase activation protein theta)
- CDKN1A (cyclin dependent kinase inhibitor 1A)
- GADD45A (growth arrest and DNA damage inducible alpha)
- BRCA1 (BRCA1 DNA repair associated)
- CHEK1 (checkpoint kinase 1)
- PLK1 (polo like kinase 1)
- CHEK2 (checkpoint kinase 2)
- PRKDC (protein kinase, DNA-activated, catalytic subunit)
- MYT1 (myelin transcription factor 1)
- CDKN2D (cyclin dependent kinase inhibitor 2D)
- CDK1 (cyclin dependent kinase 1)
- YWHAH (tyrosine 3-monooxygenase/tryptophan 5-monooxygenase activation protein eta)
- ATR (ATR checkpoint kinase)
